Organism: Mus musculus
Source: Gene Ontology annotations
Aspect: cellular component
Evidence codes: IPI physical interaction

Genes annotated directly (2):
- Ccna2: part of, IPI PMID:19592082
- Cdk1: part of, IPI PMID:19592082

GO term: cyclin A2-CDK1 complex
A protein complex consisting of cyclin A2 and cyclin-dependent kinase 1 (CDK1). Cyclins are characterized by periodicity in protein abundance throughout the cell cycle. Cyclin-dependent kinases represent a family of serine/threonine protein kinases that become active upon binding to a cyclin regulatory partner.
Identifier: GO:0097122
Parent terms: is a cyclin-dependent protein kinase holoenzyme complex
